Cell type: root cap, root (part 2 of 2)
Species: Oryza sativa
Database: Plant Cell Marker DataBase
Plant Ontology: PO:0020123
Tissue: root

Markers, scrna-seq evidence, continued:
LOC_Os02g07160, LOC4344045, LOC_Os10g42900.2, LOC_Os11g43049, LOC_Os04g35130.1, LOC_Os06g04620.1, LOC_Os05g03860.2, LOC_Os08g13270, LOC_Os10g31660.1, LOC_Os11g42989, LOC_Os01g04010, LOC_Os01g72130.1, LOC_Os09g15365.2, Os02g0783625, LOC_Os04g44314, LOC4329656, LOC_Os03g19400, LOC_Os12g04924, LOC4324739, LOC_Os05g24780, LOC4327931, LOC_Os05g39410.1, LOC_Os01g42150, LOC_Os06g13190, LOC_Os05g39410,
LOC_Os04g52900, LOC4326656, LOC_Os06g44160.1, LOC4326855, LOC_Os09g36790, LOC_Os01g56420.3, LOC_Os03g49150, LOC_Os10g35294.2, LOC_Os10g38780.2, LOC_Os05g38880, LOC_Os02g26464, LOC_Os10g02360, LOC_Os01g45640, LOC_Os04g03164, LOC_Os05g39054.1, LOC_Os05g44170, LOC_Os02g40500.1, LOC4328173, LOC_Os05g04210, LOC4345912, LOC_Os03g47034.2, LOC_Os01g07760, Os07g0242050, LOC4325949, LOC_Os02g11859,
LOC_Os02g45070, LOC4324978, LOC9270837, LOC9272377, LOC4346170, LOC_Os12g01400.2, LOC_Os02g51740, LOC_Os07g12890, LOC4334874, LOC_Os01g61080.1, LOC_Os02g51780, LOC_Os01g56240, LOC_Os10g22570.2, LOC_Os10g26834.1, LOC_Os02g16780, LOC_Os06g02490, LOC_Os02g54880.2, LOC4346121, LOC_Os08g01150, LOC4326966, LOC_Os05g33570.1, LOC_Os03g16020, Os12g0225900, LOC4331422, LOC_Os09g25430,
LOC4344199, LOC4328641, LOC_Os06g02490.2, LOC_Os05g01050, LOC4336162, LOC_Os05g10840, LOC_Os09g25060, LOC_Os03g56860, LOC_Os07g35350, LOC_Os06g41600, LOC_Os01g68020, LOC4349583, LOC4333772, LOC_Os04g56520, LOC4347159, LOC_Os01g32780, LOC4327179, LOC_Os01g56180, LOC4345876, LOC4340525, LOC_Os10g38189.1, LOC_Os09g32730, LOC_Os04g33190.1, LOC4350947, LOC_Os09g25070.2,
Os02g0514150, LOC4334644, LOC4331779, LOC_Os12g02240, LOC_Os03g61090, LOC4350617, LOC_Os04g32030, LOC_Os06g25010.1, LOC4329969, LOC_Os08g43670.1, LOC4350710, LOC_Os09g26780, LOC_Os10g39406, LOC_Os03g20630.1, LOC_Os03g63539, LOC_Os01g73200, LOC_Os10g37570, LOC_Os02g42280, LOC_Os04g33860, LOC_Os04g38450, LOC_Os04g45590.1, LOC_Os10g31660, LOC_Os09g35010, LOC_Os02g39930, LOC_Os10g31640.1,
LOC_Os02g56260, LOC_Os04g31120.1, LOC_Os11g17930.2, LOC_Os12g37060, LOC_Os04g39320, LOC_Os04g55950, LOC_Os08g37670, LOC_Os02g11020.1, LOC_Os04g50864.1, LOC_Os11g01610.1, LOC_Os01g04350, LOC4345962, LOC_Os11g47809.2, LOC4330015, LOC_Os06g45184, LOC_Os05g05020, LOC4339998, LOC_Os03g04770, LOC_Os01g50910.1, LOC4346160, LOC_Os01g52900, LOC_Os04g50120, LOC_Os03g56540.1, LOC_Os01g16640, LOC_Os01g72150.1,
LOC4327944, LOC_Os04g51680, LOC_Os10g36760, LOC_Os03g16410, LOC_Os10g32810, LOC_Os08g30770.3, LOC4344544, LOC4333085, LOC_Os02g13370, LOC_Os02g39790, LOC_Os05g50710.2, LOC_Os02g57490.1, LOC4337839, LOC_Os12g16720, LOC_Os09g17600, LOC_Os04g32620, LOC_Os03g52390.1, LOC4332926, LOC_Os01g49320.1, LOC_Os01g63690.1, Add-EVM0009533, LOC_Os07g37730, LOC4347725, HIRL1, LOC_Os10g35050,
LOC_Os11g31570, LOC_Os05g04410.2, LOC_Os06g30970, LOC_Os05g49020, LOC_Os08g03240, LOC_Os02g31100, LOC_Os02g33070, LOC_Os04g45510.1, LOC_Os03g03034.1, LOC_Os03g49270, LOC_Os11g40590, LOC4340199, LOC_Os04g57200.1, LOC_Os01g15610.1, LOC9269925, LOC_Os05g05080, LOC_Os07g03499.2, LOC_Os01g65520.1, LOC4343600, LOC_Os03g08624, P0567H04.20, LOC4326700, LOC_Os03g21380, LOC_Os05g36270.1, LOC_Os02g32840,
LOC4324302, LOC_Os12g32950.1, LOC_Os03g64264, LOC_Os10g38940, LOC_Os09g06770.2, LOC_Os11g47510, LOC_Os07g48229, LOC_Os03g53020, LOC_Os01g62244.1, LOC_Os07g07040, LOC_Os02g50710, Os01g0879000, Os10g0165400, LOC_Os03g04370.1, LOC4351991, LOC_Os10g11034, LOC_Os05g39930.3, LOC_Os03g05700, LOC_Os02g26794, LOC4336402, LOC4333329, LOC_Os06g14030, LOC_Os01g55320, LOC_Os10g34840.1, LOC_Os03g52355,
LOC_Os04g47780, LOC_Os04g40600.2, Os05g0506300, LOC_Os10g34020, LOC4338914, LOC_Os06g35730.1, LOC_Os08g35190, Os11g0247000, LOC_Os09g37976, Os01g0495701, LOC4342598, LOC_Os01g15610.3, LOC_Os05g08770, Os03g0320100, LOC4329279, LOC_Os12g08210.1, LOC4346441, LOC_Os10g37180, LOC_Os04g59160, LOC_Os07g39720.2, LOC_Os01g40870.2, LOC_Os02g26330, LOC_Os09g29930, LOC_Os05g27730, LOC_Os06g04030.1,
LOC_Os05g33580, LOC_Os02g30600, LOC_Os05g35830.1, LOC_Os03g18454, LOC_Os02g07160.1, LOC_Os12g09640.1, LOC_Os01g73700, LOC_Os05g03920, LOC_Os02g25780, LOC_Os07g46910, LOC_Os06g05420, LOC4333669, LOC_Os06g03860, LOC4347733, LOC_Os05g35110, LOC4327303, LOC4331750, LOC_Os10g13550, LOC_Os06g09920.1, LOC4339715, LOC_Os04g28320.1, LOC9268451, LOC_Os01g56600.1, LOC_Os11g05359, LOC4331405,
LOC_Os02g18954, LOC_Os07g03730.1, LOC_Os08g02230, LOC_Os02g30714, LOC_Os02g52540.1, LOC_Os03g55590.1, LOC_Os06g07000, LOC_Os11g04380, LOC_Os06g42754, LOC4344386, LOC4349779, LOC_Os01g71624, LOC_Os06g37590, LOC_Os01g70210.1, LOC112936075, LOC_Os05g36140, LOC4343098, LOC_Os03g03730, LOC4327558, LOC4339202, LOC_Os08g02030, LOC_Os08g01370, LOC_Os04g58280.3, LOC_Os04g52450, LOC_Os06g43020,
LOC_Os06g21550, LOC_Os10g35294, LOC_Os09g28440, LOC4336455, LOC_Os10g40360.2, LOC_Os09g27260, LOC_Os03g55410, LOC_Os01g37910, LOC_Os09g29380, LOC4348468, LOC_Os01g67120, LOC_Os07g37320.1, LOC_Os11g16924, LOC_Os03g17940, LOC_Os04g56044, LOC_Os06g45070.1, LOC_Os06g35700.1, LOC9266046, LOC_Os11g07960.1, LOC_Os01g50440, LOC_Os11g47530.1, LOC_Os03g55430, LOC_Os02g53750, LOC_Os02g47600, OJ1115_A07.107,
LOC4349116, LOC_Os03g21850, LOC_Os11g37210, LOC_Os04g35840, LOC_Os03g08770, LOC112939278, LOC_Os04g05010, LOC_Os10g34930.1, LOC_Os04g51400, LOC_Os03g02771.2, LOC4340723, LOC_Os01g29791, LOC_Os01g45720.1, LOC4333169, LOC_Os01g55940.3, LOC_Os01g66120, Os03g0401951, LOC_Os01g56420.1, LOC_Os08g27720.4, LOC_Os05g36910, LOC_Os04g37710, LOC_Os02g33680.1, LOC_Os01g42860.1, LOC_Os09g29710, LOC_Os03g53270.3,
LOC_Os05g04150, LOC_Os06g36560, LOC_Os04g45590, LOC_Os08g34290, LOC_Os01g57260, LOC4324705, LOC_Os09g37890, LOC_Os05g35830, Os06g0280900, LOC4352307, LOC_Os02g53410, LOC_Os04g55709, LOC4326000, LOC_Os05g29810.1, LOC_Os05g15690, LOC_Os06g08564, LOC_Os10g36610, LOC_Os03g20600.1, LOC_Os10g37340, LOC4341560, LOC_Os01g52730, LOC_Os02g16540, Os02g0484900, LOC_Os11g47809.1, LOC_Os04g45970.2,
LOC_Os03g06710.1, LOC4329796, LOC4328425, LOC_Os07g03690, LOC4347301, LOC_Os02g44010, LOC4324029, LOC_Os03g61150, LOC_Os06g46770, LOC_Os03g55320, LOC4351684, LOC_Os09g29940, LOC_Os02g51970.1, LOC4342420, LOC4336442, LOC_Os07g39520.2, LOC_Os02g57400, LOC_Os12g43490.1, LOC_Os07g42220.1, LOC_Os03g18400, LOC_Os06g14780, LOC4349163, LOC_Os03g11970, LOC4337048, LOC4350431,
Os12g0113600, LOC4332194, LOC_Os06g15600, Os11g0485500, LOC_Os12g25090.2, LOC_Os09g39960, LOC_Os07g48450, LOC_Os01g50870.1, LOC_Os11g05170.1, LOC4329795, LOC_Os03g47160, LOC_Os05g36290, LOC4344427, LOC_Os03g15860, LOC4344039, LOC_Os01g65920, LOC_Os02g16909, LOC4335630, LOC_Os10g40360.1, LOC4336012, LOC_Os04g27980, LOC_Os02g40690, LOC_Os06g15600.2, LOC4344890, LOC_Os03g03180.1,
LOC_Os08g42590.1, LOC4336983, LOC_Os11g08380.1, LOC_Os03g54050.1, LOC_Os01g64470.1, LOC4337752, LOC_Os03g53310.1, LOC4340612, LOC_Os11g41875, LOC_Os04g55980, LOC4329740, LOC4352168, LOC_Os04g35750.1, LOC_Os01g21250.1, LOC_Os01g42860, LOC_Os03g52360, LOC_Os03g44010.1, LOC4327315, Os12g0567000, LOC_Os03g18150, LOC_Os03g64260, LOC4350523, LOC_Os03g06580.1, LOC_Os03g04890, LOC_Os01g64470.2,
LOC_Os02g04130, LOC4324647, LOC9272362, LOC_Os03g49300, LOC_Os04g22210, LOC_Os10g02360.1, LOC_Os11g37700.1, LOC_Os07g23570, LOC4340274, LOC_Os02g52540, LOC_Os11g03370.1, LOC_Os02g54180, LOC_Os09g28460, LOC_Os03g06000, LOC4336775, LOC_Os05g34830.1, LOC4340005, LOC_Os02g50110, LOC_Os06g31090.1, LOC_Os10g35770, LOC_Os05g38880.1, LOC_Os01g05970.2, LOC4325091, LOC4336911, LOC_Os09g21710,
LOC_Os03g27590, LOC_Os02g46220, LOC_Os10g34920.1, LOC_Os10g02300, LOC_Os05g29170.2, LOC4349589, LOC_Os02g16800, LOC4336485, LOC4345362, LOC_Os03g51990, LOC_Os11g14410, LOC_Os08g41290.1, LOC_Os09g20220.1, LOC4330263, LOC_Os05g03480.2, LOC_Os06g17076, LOC4338611, OCPI2, LOC_Os01g60020, LOC_Os06g27980, LOC_Os01g36950.1, LOC_Os06g48560, LOC_Os10g40550.3, LOC_Os08g39850, LOC_Os01g48760,
LOC4350190, LOC_Os11g25980, LOC_Os05g51670, LOC4332595, LOC9269918, LOC_Os11g31060.2, LOC_Os06g45140.2, LOC_Os03g12890, LOC4340684, LOC_Os02g39330.1, LOC_Os01g42864, LOC_Os05g05940, LOC_Os05g41780, LOC_Os02g33710.1, LOC_Os12g43430, LOC4339530, LOC_Os08g03350, LOC_Os12g36880.1, LOC_Os03g16600, LOC_Os03g43720, LOC_Os01g18400, LOC_Os01g37810, LOC4347628, LOC_Os05g39720, LOC_Os09g23560,
LOC_Os06g44170, LOC_Os09g28354.1, LOC4337541, LOC4332012, LOC4343843, LOC_Os02g56020.1, LOC4347499, LOC_Os01g73720, LOC_Os11g37950, Os12g0609050, LOC_Os01g49320, LOC4344840, LOC_Os10g41550.1, LOC_Os04g52810, LOC_Os05g31620, LOC_Os03g13050.1, LOC_Os01g45250, LOC_Os10g34840, LOC_Os03g17870.1, LOC_Os03g07660, LOC_Os04g45520, LOC_Os07g44330, LOC4350454, LOC4324306, LOC_Os02g48710.1,
LOC_Os07g41340.4, LOC_Os10g39100.1, LOC4327259, LOC_Os07g36800, LOC4332931, Os08g0188151, LOC4343525, LOC4336744, LOC_Os06g10890.3, LOC_Os02g01280.1, LOC4326104, LOC_Os06g51150.2, LOC_Os03g52355.2, LOC_Os03g52370.1, LOC_Os08g42910, LOC_Os05g46760, LOC4338718, LOC9268154, LOC_Os01g43750, LOC4344321, LOC4339820, LOC4349164, LOC_Os03g52380.1, LOC_Os04g56040.1, LOC_Os02g51730.2,
LOC_Os03g51390.1, LOC4330106, LOC_Os03g47034, Os10g0470100, LOC4348981, LOC4347520, LOC_Os01g52790, LOC_Os06g05480.2, LOC_Os12g25630, LOC4344539, LOC_Os02g51930, LOC_Os03g61740.1, LOC_Os08g24750, LOC_Os06g12180, LOC_Os06g03720, LOC4337602, LOC_Os05g50700, LOC_Os01g66860, LOC9270662, LOC_Os11g10640, LOC_Os03g35873, LOC_Os10g39000, LOC4330713, LOC4330077, LOC_Os01g61970,
LOC4351307, LOC_Os01g58048, LOC4352741, LOC_Os09g06719, LOC_Os07g41370, LOC_Os01g10250.2, LOC_Os01g55340.1, LOC_Os03g18454.1, LOC_Os01g47770, LOC4350110, LOC_Os12g08260.1, LOC_Os09g25749, LOC4352329, LOC_Os02g15700.3, LOC_Os11g02290.1, LOC_Os01g72130, LOC_Os08g01120, LOC_Os02g13380.2, LOC_Os02g13290, LOC_Os11g47500.1, LOC_Os09g17574, LOC4333617, LOC_Os08g01150.1, Os07g0226200, LOC_Os03g16390.1,
LOC_Os03g60080, LOC_Os02g15000, LOC4347271, LOC_Os05g30510, LOC_Os04g01310.2, LOC_Os01g62190.1, LOC_Os12g38650.1, LOC_Os01g46430, LOC4325026, LOC_Os07g31884.1, LOC4342508, LOC_Os01g65520, LOC_Os12g09640.2, LOC4338976, LOC_Os12g08050, LOC_Os06g37139, LOC_Os02g50940, LOC4333256, LOC4339173, LOC4331847, LOC_Os03g12110, LOC_Os06g07600.2, LOC_Os07g09520.3, LOC_Os11g29870, LOC_Os04g43160,
LOC4329351, LOC_Os03g21620, LOC4347103, LOC_Os02g51970, LOC_Os02g40500.2, LOC4345105, LOC_Os11g47520.2, LOC_Os05g45840.1, LOC_Os03g03510.1, LOC_Os05g34325.1, LOC4352858, LOC_Os08g41670, Os04g0115700, LOC_Os05g13970.2, LOC_Os07g38620, LOC4345609, LOC4347280, LOC_Os12g42200.1, LOC4329734, LOC4332921, LOC_Os12g07990, LOC_Os10g38740.2, LOC_Os02g45760, LOC_Os08g31250.1, LOC4328788,
LOC_Os07g14150.2, LOC_Os01g43774, LOC4342441, LOC4329741, LOC_Os02g48560, LOC_Os05g51420.1, LOC4331549, LOC_Os03g38540, LOC_Os04g46960.1, LOC9267024, LOC_Os02g12650.1, LOC_Os05g34730, LOC_Os03g60560, LOC_Os01g18800.1, LOC_Os04g37480.1, LOC_Os03g48820, LOC4336323, LOC_Os01g09100, LOC_Os01g21250.2, LOC_Os05g43100, LOC_Os02g21920.1, LOC4334651, Os05g0390932, LOC_Os01g62584, LOC_Os04g52890.1,
LOC_Os01g06590, LOC_Os04g06520, LOC_Os03g51390, LOC_Os11g47520.1, LOC_Os08g39960, LOC_Os09g32570, LOC_Os09g26340.1, LOC4337976, LOC_Os05g03960.1, Os04g0275950, LOC_Os03g49270.2, LOC_Os02g53410.1, LOC_Os08g33100, LOC_Os01g03130, LOC4342862, LOC_Os02g37300.1, LOC_Os02g52550, LOC4327289, LOC4336117, LOC4327894, LOC107276923, LOC_Os05g45440.1, LOC_Os03g21030.2, LOC_Os01g45110, LOC_Os07g01910.2,
LOC_Os08g10290.1, LOC9266054, OsGATA21, LOC_Os05g02060.1, LOC_Os07g26110.1, LOC4347749, LOC4325148, LOC_Os12g32610, LOC_Os05g01799.1, LOC_Os05g41580, LOC_Os05g40384, LOC_Os06g51050, LOC4343558, LOC9271377, LOC_Os05g15770.1, LOC4340120, LOC4334116, LOC4326266, LOC_Os06g42850, Os09g0365100, LOC_Os04g42930.1, LOC4331796, LOC_Os06g48020, LOC_Os01g51670, LOC_Os02g39330.2,
LOC_Os04g54210, Os05g0439200, LOC_Os06g36560.3, LOC_Os02g16040, LOC4339844, LOC_Os01g09260, LOC_Os02g54254, LOC_Os07g35620, LOC_Os07g46990, LOC4351687, LOC_Os10g08280, LOC_Os08g38710.3, LOC_Os02g34700, LOC_Os01g58890.1, LOC_Os10g39100, LOC_Os07g33240.1, LOC4348743, LOC4331548, LOC_Os10g10620.1, LOC_Os06g14370.1, LOC_Os04g36641, LOC_Os06g48760, LOC107277382, LOC_Os02g02490.1, LOC_Os07g26520,
LOC_Os01g03710.1, LOC_Os10g38340.1, LOC_Os10g31780, LOC_Os04g10350, LOC_Os06g04070, LOC_Os04g56930, LOC_Os01g49820, LOC_Os06g39370, LOC_Os09g29660.3, LOC4327088, LOC_Os09g31478.1, LOC_Os03g11970.1, LOC_Os01g66900.2, LOC_Os10g14194, LOC_Os07g06850.2, LOC_Os06g34730, LOC_Os04g53240.1, LOC_Os04g42760.1, LOC_Os12g42200.3, LOC_Os04g33520.1, LOC4336618, LOC_Os09g18109, LOC_Os07g33270.2, LOC_Os09g38020, LOC_Os12g02240.2,
LOC_Os04g40600, LOC_Os01g48660, LOC4340911, LOC4352928, LOC_Os04g52750.1, LOC_Os02g01280, LOC_Os03g38540.1, LOC_Os11g37700.3, LOC_Os03g07674, LOC_Os04g37760, LOC_Os05g46750, LOC_Os01g68630, LOC4331119, LOC4347591, LOC_Os06g21410, LOC4348024, LOC_Os02g04640, LOC_Os11g10710, LOC_Os03g45960, LOC_Os05g45730, LOC_Os01g10440.1, LOC4350916, LOC_Os01g58220.1, LOC_Os04g47310, LOC_Os09g32510.1,
LOC4331284, LOC4330653, LOC4346981, LOC4324059, LOC_Os02g18990, LOC_Os03g32220, LOC9267314, LOC_Os01g14440.1, LOC4332786, LOC_Os03g12879, LOC_Os08g14720, LOC_Os10g31640, LOC_Os01g24710.3, LOC_Os07g37580, LOC_Os12g15734, LOC_Os01g26664.1, LOC_Os08g03350.3, LOC_Os06g21924.1, LOC_Os01g45200, LOC_Os05g48280, LOC_Os01g62190, LOC_Os05g35740.1, LOC_Os03g13050.2, LOC4329427, LOC_Os03g32230,
LOC_Os05g37190, LOC4339637, LOC_Os12g04924.1, Os04g0460900, LOC_Os01g42380.1, LOC_Os08g30790.3, Os04g0249700, LOC4330651, EVM0244551, LOC4336978, LOC_Os02g21890.1, LOC_Os12g40180.1, LOC_Os03g47280, LOC_Os06g13190.1, LOC4336049, LOC4352626, LOC_Os02g48780, LOC_Os12g01530.1, LOC_Os01g12690, LOC_Os01g09830, LOC_Os01g73140.1, LOC_Os05g05070, LOC4333774, LOC4331408, LOC_Os01g58350,
LOC_Os01g56080, LOC_Os01g12100, LOC_Os09g26330, LOC_Os11g02240.2, EVM0198511, LOC_Os11g01040.1, LOC_Os04g23550, LOC_Os07g03590.1, Os03g0364700, LOC_Os02g02190.1, LOC4345738, LOC_Os06g22080, LOC_Os07g23430, LOC_Os08g34020, LOC4337330, LOC_Os08g28970.1, LOC4326775, LOC4334617, LOC4330629, LOC4352747, LOC_Os02g52210, LOC_Os05g09500.1, LOC_Os04g51400.1, LOC_Os03g15050.2, LOC_Os06g34450.1,
LOC_Os03g10390, LOC_Os02g13380, Os08g0393900, LOC4332223, LOC_Os05g24650, LOC_Os03g56790.2, LOC4334507, LOC_Os05g39930.1, LOC4333264, LOC_Os02g57390, LOC4324172, LOC_Os01g18800, LOC4329067, LOC_Os01g74152, LOC_Os01g09830.2, LOC_Os07g48550.2, LOC_Os01g16430.1, LOC_Os04g44250, LOC4333962, LOC_Os10g30054.1, LOC_Os09g31454, LOC_Os02g44980, LOC_Os03g17870, LOC4331799, LOC_Os02g45760.1,
LOC_Os11g36719, LOC_Os01g50104, Os05g0439100, LOC_Os12g34389.1, LOC4341833, LOC_Os07g48830, LOC_Os03g07700, LOC_Os06g51060, LOC4326304, LOC4341299, LOC_Os02g41820, LOC_Os07g31884, LOC_Os10g28350.2, LOC_Os07g45550, LOC_Os04g06520.1, LOC4344415, LOC_Os03g53800, LOC_Os06g44270.1, LOC_Os06g11860.2, LOC_Os05g10780, LOC_Os11g02290.2, LOC_Os02g45780.1, LOC_Os08g39140.1, LOC_Os02g30600.1, LOC_Os08g44870,
LOC_Os02g46850, LOC_Os03g61240, LOC_Os10g29570, LOC_Os03g32580, LOC4333999, LOC107277179, LOC_Os03g61710.1, LOC_Os06g05440, Os01g0615050, LOC_Os09g29200, LOC_Os12g08060, LOC_Os05g45840, LOC4330051, LOC_Os02g32140, LOC_Os12g36850.1, LOC_Os12g38770, LOC4352923, LOC_Os08g35190.2, LOC_Os02g56210, LOC_Os03g46660.1, LOC_Os04g40910, LOC4345872, LOC_Os04g44870, LOC_Os04g38320.1, LOC_Os06g51200,
LOC_Os03g59430, LOC_Os02g16839, LOC_Os07g06490, LOC_Os06g05510, LOC_Os03g51459, LOC_Os11g23824.2, LOC_Os08g10500.1, LOC4331270, Os07g0429700, LOC_Os07g17330, LOC_Os01g73140.2, LOC_Os12g10730.1, LOC4349648, LOC_Os04g45970.1, LOC_Os10g35630, LOC_Os09g23590, LOC_Os05g44260, LOC_Os06g51050.1, LOC4349594, LOC_Os06g44160.2, LOC_Os05g01680, LOC_Os05g30500.3, LOC_Os11g44560, LOC_Os07g33784, LOC4344156,
LOC_Os07g06830, LOC4350881, LOC4336188, LOC_Os07g48010, LOC4348080, LOC_Os01g05970, LOC4335314, LOC4346014, LOC_Os11g05170, LOC_Os09g17146.1, LOC4344203, LOC_Os08g41750, LOC_Os04g05050, LOC_Os01g38510, Os08g0233000, LOC_Os03g06620, LOC_Os05g23130.2, LOC_Os09g25740, LOC_Os01g39860.1, LOC4337318, LOC_Os02g47370, LOC_Os04g31610, LOC4341471, LOC_Os01g19160, LOC_Os02g16850,
LOC4351369, LOC_Os05g07690, LOC9269366, LOC_Os10g40550, LOC_Os04g35240, LOC4346773, LOC_Os05g07700.1, LOC_Os09g35780, LOC_Os03g21460, LOC9271064, LOC_Os09g29480, LOC4330469, LOC_Os01g48874, LOC_Os01g52650, LOC4324028, LOC_Os05g10930.1, LOC_Os08g16050.2, LOC_Os02g45380, LOC4340191, LOC_Os03g52390, LOC4324094, LOC4352286, LOC4337103, LOC_Os02g24080.1, LOC_Os11g05240.2,
LOC_Os05g49300, LOC_Os06g11030.1, LOC_Os02g37260, Os05g0215700, LOC_Os01g62244.2, LOC4351728, LOC_Os04g33860.1, LOC9266419, LOC_Os06g47239.1, LOC_Os01g62130.1, LOC_Os02g11020, LOC_Os03g15720, LOC_Os06g40080, LOC_Os03g51960, LOC_Os01g43480.1, LOC4329459, LOC4345814, LOC_Os04g55410.2, LOC_Os02g54890, LOC4331915
